Membrane Depolarization (GO:0051899)
Homo sapiens, Enrichr library GO Biological Process 2026

Set type: genes annotated to a Gene Ontology biological process
Resource: http://www.geneontology.org/

Genes (39):
CHRNB4 SLC6A4 CHRNB2 SCN3B CHRNA1 SCN2B SCN8A SCN5A CHRNA6 CAV1 CHRNG SCN10A SCN1A ATP5IF1 CHRNA9 CNGB1 TRPC4 ABL1 CHRNA5 CHRND CHRNE CHRNA10 P2RX7 KCNH2 CHRNA4
CHRNB3 SCN1B SCN9A SCN11A CHRNA7 CHRNA3 YWHAH BEST2 CDKN2A P2RX4 CHRNB1 SCN3A ASIC3 CHRNA2
